# olmesartan pharmacodynamics pathway

Organism: Homo sapiens
Source: Rat Genome Database Pathway Ontology annotations
Evidence codes: EXP inferred from experiment

The pathway of olmesartan-target interaction and of the biochemical or physiological responses to drug. The drug is an antagonist of the angiotensin II receptor type 1. Genetic variations can cause differences in the response of the organism to the drug.

Genes annotated directly: EXP from SMPDB (4):
ACE, AGT, AGTR1, REN

Identifier: PW:0001909
Parent terms: is a olmesartan drug pathway
